ZBTB48 (zinc finger and BTB domain containing 48) (part 1 of 4)
Homo sapiens, TFLink, small- and large-scale evidence

Targets (13128):
SOS2, MOCOS, IKBKG, AASS, ISCA2, ZBTB20, CD44, PLA2G1B, ADHFE1, KRT17, CMIP, TAF12, ZNF34, ZFP64, ADGRF5, OXTR, TNPO2, MON2, ABCC4, NARS1, PCMT1, FAM168A, GAREM1, CTSZ, RBMX,
KCNIP4, TSPAN5, HDX, UBE2S, DPH5, DNM1L, PSMA7, USP29, UNC5B, MIDEAS, ABHD6, ACAA1, RANBP1, SKA3, TRIM40, BAD, NAB2, TNK2, TRPC6, CAMTA2, STAT1, CTNND2, KCNAB1, MGST3, CHP1,
CXXC1, SNRPD1, CHCHD1, YAP1, CRTC2, MEAK7, TAGLN, PPP1R16A, KHDC4, BLZF1, GPAT3, SH3TC1, BBS12, ZNF670, NFRKB, CSRP1, CCDC181, RIT1, HSPH1, ARL13B, PLEKHG4, VSNL1, LMNTD1, HMGN1, WASF2,
TRMT6, RANBP2, TINAGL1, ALG13, AIFM1, SLF1, NDRG1, RTEL1-TNFRSF6B, NFKBID, IFIT3, RAP1GAP2, SOWAHB, GCC2, LRRC8C, CCSAP, ZNF516, TFCP2, EIF3I, CIITA, RGMB, KLRC2, IFRD1, ABL2, MAML3, TFCP2L1,
FGF23, CENPL, CCDC102B, JAK1, MOGAT1, ZNF568, SRSF10, SANBR, C1QL2, PRR4, LRRC8B, SVOPL, ACTL6A, ERCC4, ASCL5, ZNF250, TNS1, EMILIN2, ZNF532, GLB1, RNF144B, EMX2, CBLC, KRABD2, MAPK3,
C11orf42, HSF2, TBC1D10A, GNGT2, NUDT16L1, TPM2, OOEP, ARHGEF9, NAIF1, ERF, VMA22, IGF2, RAB26, CDK6, OAS1, NMT1, GRM3, NEU3, WDR46, DBNDD1, TIMP2, ILRUN, TULP4, SLC16A13, NALF2,
AGAP1, MAN2A1, TTLL9, NSMCE4A, AP1G1, ZNF559, CEP104, KLHDC2, GRIN1, RWDD3, ZNF503, APOC4, PBK, SOCS4, GAB1, CD82, TROAP, MLH1, LRRTM1, SEMA6D, LYRM2, KCNK5, SCN3B, KDM1B, IGF1,
HOXA13, NOD1, KANSL2, ESCO2, CTDSPL2, B3GALT6, ZNF878, RIMKLA, DYDC2, EPC2, FCGR1A, SLC31A2, TJP3, ZNF106, HERC3, ERP44, BRAP, KLF10, MNMIP1, POLR2A, EVC, MRPS25, JAK2, PRMT3, ZNF827,
TYW1B, TMEM45A, LPAR6, NAGA, SCOC, PTGES3, RNF31, TRDMT1, EHBP1L1, RBAK, HSPBAP1, RAB5A, NOXA1, BAG1, SYCE2, CETP, ARRB1, APTX, ERCC5, MRPL44, SPACA5, CIDEC, PRPF39, C18orf54, FAM131C,
PXT1, ZNF451, EIF5B, CSRP3, PCSK5, CLPSL2, POPDC2, FADS6, LAPTM4A, ANKRD13C, SLC35D2, DMPK, TRAPPC11, UFSP1, RASD2, NPEPL1, SENP3, TMEM41B, CMTR2, PTRH2, COP1, CACNB1, ELAVL1, OLR1, CSTF2,
AZI2, MEF2C, TCF7L1, ABCE1, MANBA, DIAPH3, B3GALNT2, ZGPAT, VANGL1, UBXN8, INTS2, TRPA1, CPLANE2, CTAGE1, RAB4A, IL6ST, PEAK1, NCOA4, TSTD1, KLHDC8A, POLR2M, DAZAP1, TLE4, GABRB3, DNAJC30,
ARHGEF40, CEP126, TGM1, SLC71A1, FDFT1, RFESD, TYW3, KIFBP, UTP25, TIMM9, RFC1, SRD5A1, PSD, ZNF641, ADCY1, PDZD8, IL17RE, MT4, ZMYM2, PPID, SNX19, CLP1, ZBTB17, RXRG, NAV3,
HHATL, SEC11C, MYO9A, CDC7, RARRES1, CADM2, VPS51, H1-6, LIPE, DCAF4, RALGAPB, ZNF581, CCDC47, FBXL8, EDF1, MSTO1, PTGIS, RPS11, APOC2, PTPN13, MAFB, BBS10, PELI3, FBXW5, PSTPIP1,
RAD18, PGAP1, MTCL1, PCSK6, CNOT8, MPLKIP, SH3D19, CIMAP1C, RNPS1, PANK1, SEC24C, PPP1CA, ELANE, EIF2AK2, SHC1, PCK2, PCGF2, TMEM163, MXRA8, FAM182B, LRRC58, FASTKD3, APRT, MOB1B, NAA16,
HYCC2, AASDHPPT, ZNF408, DHFR, VMO1, ARIH1, BET1, PNPLA8, CDC42SE2, CBX7, CROCC2, CERK, WFDC10B, NOX5, CLDN7, TAF8, SLC34A2, ATP2A2, CDKAL1, PABIR3, NKPD1, PDE8A, GMCL1, LIMS2, COL6A3,
ACTL6B, EVA1A, FUS, CFAP52, CA14, INO80E, CNOT6, APOOL, RPL7, APLN, ABHD17C, RWDD4, SIX1, OPRL1, TMED10, ADCK2, C3orf52, TSACC, TARBP1, KRT18, OSGEPL1, ISG15, ITPR3, DOLK, KBTBD8,
NFYC, TXNDC5, PRICKLE1, NEIL2, SVIL, ZNF850, LRATD2, C1orf21, DUSP16, HIPK3, P4HA3, TJAP1, COL12A1, PRLR, APOLD1, PGLYRP4, APCDD1, TIE1, CDH3, C17orf107, HEATR5A, RAP1GDS1, GTF2A1L, NBPF15, C2orf78,
ENOSF1, GRIN2C, RUSF1, WFDC3, ATP11A, PRDM1, CA12, AKAP10, PHLDA3, PLIN1, ST6GAL1, EFNA3, CHRND, TTPAL, UBR1, SERTAD2, EIF1AX, NKX2-2, ZNF195, KRT74, MKRN2, KANK1, AMFR, ZNF706, TIMM22,
CIAO3, PML, BCL2L13, SLC25A20, CREB3L2, ARTN, ZMYND15, MIA3, DYDC1, SEMA6A, RANBP9, ARHGAP6, ZNF397, RETREG1, PERP, ENO1, AURKA, TUNAR, ZNF235, SLC12A7, KIF17, KCNK7, DAB1, SLC16A3, ANO8,
LINC02961, RAB6A, ARID2, ANKRD22, SWSAP1, SOX9, ARSI, GJA9, SS18, MBD5, CNBP, KTN1, RTN3, CACHD1, IMPA1, SGSM2, FGD5, POP4, RPS6, STX16-NPEPL1, AFMID, ZBBX, CACNB4, HDGFL3, EIF6,
CREB5, GABPA, NDOR1, TREX2, ESRRB, TBCE, EPRS1, ITGAV, ZNF711, AKT3, ZNF24, USPL1, RASSF7, ARFRP1, PAQR3, LYRM9, SMYD2, TWNK, ZNF546, NYNRIN, CA10, PPIP5K2, FDX2, RAB1B, ZNF891,
SYNRG, CPS1, SLCO2A1, UPF2, HSPA9, FGD1, MYO7B, NPTN, STIM2, KCNA1, LTK, TMEM134, SDSL, NGFR, CASK, LRP6, THBS4, LINC02898, KCNH6, CDCA8, FLT3, MFAP3, ZNF180, ZBTB44, ADAP2,
E2F4, NT5C, DNAAF6, CHMP4B, CENPU, SRCIN1, KLK15, HIBCH, TRIM3, GTF2H5, NELFB, ACBD5, KLHL35, CNOT11, TSNAX, GBA1, ZNF23, PI4KB, KDM3B, ABHD1, RTCB, PIK3IP1, DYNLT2, MARF1, ANKRD53,
PRMT7, ZFP1, BTN3A3, TBCEL, C1orf56, COG5, SOX7, TMEM87A, NUDT2, AMPD3, B3GAT2, NDEL1, RCC2, PDLIM1, MPHOSPH6, HEYL, SPRY1, PRDX4, RUNDC3B, ADAP1, MFN1, BTF3, ZFR, UBE2C, TLN2,
WNT10B, MGME1, CCDC126, PAIP1, RASGEF1A, XPNPEP3, TOB1, CYBC1, DIRAS3, MCMBP, UBE2U, PABPC4, RBL1, GARIN5A, CALCA, KSR1, HAS3, AK9, ABCF2, DNAJB7, BNIP3L, PPHLN1, PCBP1, YIPF3, FXYD4,
CTSH, GLTPD2, WFDC2, ATG10, GCNT1, STAT5B, RPS6KA2, PDS5A, YME1L1, ZNHIT6, PSMB4, DCAF13, HMOX2, ZC2HC1C, SLC67A1, STARD10, AARS1, ELK4, ZSCAN22, OTUD3, EFCAB5, BHLHA15, PLEKHA7, MACROH2A2, ZNF682,
CAB39, COX8A, IL3, SH2D4A, PAQR8, TEAD2, OTX2, LMBRD2, CAVIN2, BMS1, LGALS8, BICD1, VASP, SPC25, ATP5MK, RADX, MYL5, SLAMF8, MYO1D, TXN2, DCDC2, GPR146, ALOXE3, TOMM6, PRR7,
SLC12A8, ELP5, ZNRD2, TMED5, TFE3, METTL5, CDHR3, CASQ1, ANGEL2, SERGEF, TMEM255A, PDGFA, TMEM185A, COPS5, C1QL4, ALDH3A1, JRKL, COBLL1, SOS1, KLC2, HLA-C, SLC36A3, LRATD1, ZNF710, CWC25,
VWA7, ASGR1, RPS15, MIS18A, VPS36, GAS1, CNEP1R1, KRABD1, ARRDC2, SORL1, ITGB1BP1, YBX1, CEP72, PROCR, ZNF461, ADRA1B, DHODH, UQCR11, ADORA1, MAP6, RFC2, MAT2A, OCA2, SELENOH, MYDGF,
KIAA0513, SLC9B1, ADAMTSL2, RETSAT, SLC25A48, PQBP1, SLC38A2, ZNF311, PRCC, HARS1, CNTN1, STARD3, HELQ, BCAS2, EEF2KMT, PCSK2, PLK1, ANKRD18A, KCNJ2, ACYP1, PSMD9, TBC1D4, BHLHE40, CDKN1B, NUDT13,
ST8SIA2, HBP1, IST1, SMAD3, UGCG, RPL18, MFRP, DSTN, GPX3, ZNF384, EPOP, OTOF, RIC1, CCN3, OTUD7A, TRPC1, FASN, XYLB, MAN1B1, PDXP, MYZAP, WWP1, DENR, COTL1, EZH1,
CYP1A1, CYP4V2, PLAGL2, TNFRSF9, RANBP3, WDR81, ADGRE3, NDUFA2, DDX10, GNG5, SUMO3, LRRIQ3, TMEM74B, CDH24, OSBPL5, CAMK2B, MED30, ERCC6L2, NDUFB11, BCO2, GPR176, PPA1, DRG2, FAM120C, BLOC1S6,
CDNF, SKIDA1, PNPT1, PMP22, EOLA1, FAM204A, RNASE4, USE1, FMO4, SON, SRM, ALAD, FAM228B, RPL19, CTSL, XPO4, RPLP0, NFE2L2, KRT80, ZNF391, MAMLD1, CACNA1C, SMARCA1, CKAP4, B4GALNT1,
ZNF771, TNNT1, GLCE, MOCS1, PSMB2, UBE2D1, SYP, ADAMTSL5, TMEM44, PLAC8, RPL17-C18orf32, CCNB3, MEIS2, LAMTOR5, ZDHHC4, BPGM, SLC22A4, CACNA1B, ZNF552, ENTREP2, INSR, PRX, ILDR1, TPST2, C22orf46P,
INPP4A, EIF2AK3, SPMIP1, MGA, MRPL47, PRSS51, SMPD2, KCTD14, SYNJ2, TAOK2, ARHGAP19, SEC14L6, PTPRA, SETDB2, ADAM29, TMEM150A, ANKRD11, COL2A1, CAPRIN1, THBS2, ABCF1, LEPR, MAN2B1, DHX37, CLSTN1,
CBR1, SPMIP6, NEK6, CDKN2D, ZCCHC24, TRAJ42, NDUFB8, SOCS1, PHF14, POP1, RHOBTB3, EDEM1, STON2, COL22A1, ASDURF, NPTXR, HEMK1, UNC13B, ADGRL4, GRIA3, ZBTB3, SPCS2, KLF7, HACD1, TRAPPC14,
LUC7L2, SLC67A2, RBFOX2, SH3BGRL3, TNKS2, PIGO, PTGIR, PCARE, PSG9, ANAPC16, NKX2-1, EFHD1, RANGRF, MRPL46, PSAPL1, NSRP1, SCX, MON1B, CBLN3, COA6, HGF, PFN4, KMT5C, ZNF396, PTGFR,
MELTF, LIN9, RNF166, EXD1, COL5A1, TAF4, DLL3, MELK, EXO1, TMEM203, HTR1E, OGG1, POGLUT2, TRIM52, TSFM, CKS1B, MYO1A, HELB, GLIPR1L1, CBX2, CNTNAP4, ANKRD2, ITGBL1, PPP1R3B, EXTL2,
RPL39L, PTPN3, GRID1, ARHGAP21, LSM1, GATA6, STXBP6, CCDC80, LMAN1L, TPD52L1, CENPT, ECM1, MMRN2, UFL1, COL4A4, DMTF1, CCL2, RPL7A, DUSP10, TMEM230, RUBCN, SCAMP2, NRXN1, ANKDD1A, LEMD2,
GPR149, ATP6V1G2-DDX39B, APOL3, SAT1, UGGT2, TMTC2, USP44, TTC27, TDRD7, NALCN, S100A13, RAB14, TLE3, BRWD3, C9orf43, CCDC140, NGLY1, SLC35B3, THRA, ESYT1, RIDA, OCC1, MRPL51, DCAF6, EIF4G1,
CFAP410, AHCY, SPEN, CDIN1, GALNT8, SMAD6, SLC7A7, TICRR, KIAA1217, ARL14EPL, NTSR2, TOX2, MORC3, HSD17B4, LSM8, ZDHHC14, UBE4B, TMEM106A, PIKFYVE, MARCOL, SPAST, ABHD5, GOLGA5, POU2F1, EMC4,
PJA2, BBS2, SLC25A34, TAF13, SPNS3, UQCRC2, TAF1C, ASB7, PKIB, XYLT2, SMG8, CPSF4L, PLPBP, EIF2S1, CCT3, TCF25, DDOST, CCDC14, ERAL1, EXOC2, MARCHF5, MB21D2, RRAGD, STKLD1, FAT3,
MDK, TMEM250, ACP2, CYP2E1, EPB41L2, SLC39A8, SFMBT2, IL10RA, IL2RB, PRTFDC1, TADA2B, HDAC8, NAA80, PCNA, ZEB2, NDUFA3, SETD6, MROH1, KLHL22, DCAF8, GFY, AANAT, TNFSF12, VPS37B, ZFP28,
C2CD2, EFCAB10, TMEM184A, POLR2G, ZNF524, HTR3D, RPP21, NTNG2, ZC2HC1A, MAP9, SAPCD1, C1QBP, BFSP2, SLC22A17, STX7, PIM2, MTURN, TMEM67, EXOC8, ZNF541, MASP2, ZNF200, NEO1, CBFB, ZNF33B,
ZBTB24, CHST11, TP53INP1, C1orf162, UNG, GOLM1, KLK11, SNRPF, ZNHIT3, YPEL5, PER2, RAB22A, TBXAS1, PANX1, CARNMT1, EMC8, TMEM184C, MYH7B, CRIPTO, DRC1, EAF1, IL4R, TLR4, MCTP2, GLDN,
CIDEB, C19orf25, ACSL3, ZNF136, ZNF134, SH2D2A, CMC2, SYT7, CPEB3, CYSTM1, ZHX1-C8orf76, RNF146, MRPL36, IK, NREP, SLC17A1, LDHD, RSAD1, SKI, TEFM, TOMM34, VAT1L, PSMD2, NFE2L1, ASAH2B,
ZFHX3, MYCN, RAG2, COXFA4, CHRM1, TM2D2, CCNA2, ASAP1, RHBDD3, CEACAM4, PAFAH1B2, WNT4, DNAJB4, ALDH1B1, PANK2, EXD2, NCAPG, PIGC, CEP164, MAST2, PRTG, PIK3R1, HMG20A, GATAD2A, TMEM91,
MLLT6, ISLR2, FBXO36, TTC19, CENPK, RAB11FIP3, RNPEPL1, MCFD2, HLTF, DDX39B, SKA2, HLA-A, ZNF331, TM4SF19, ANTXR2, SHISA6, PHC2, NKIRAS1, UVRAG, SLC22A23, F3, DCLK3, BOK, CDH26, ZNF687,
PGAM1, C1orf54, SENP5, CAP2, ZNF652, NRXN3, EXOSC8, CCDC28B, PSMC4, TMEM272, ANKRD49, PUS7L, ABCB10, AP1S2, SDK1, ST18, ANKRA2, ZNF212, EPHB6, SUOX, AGBL2, PSMD12, PAGR1, ERBB4, MBD6,
MET, FGF11, DAAM2, CORO7-PAM16, PKN2, LETM2, AKAP8L, HAPLN1, ZNF510, NLRP7, DUSP19, TMEM145, ACBD4, ZNF554, HNF1A, HAUS2, RBM7, BMPR2, RNF24, CHUK, ZNF343, GAL3ST1, THRAP3, SFT2D3, EPSTI1,
C2, MMP24, TUBA1C, MPC1, TMEM167B, MRPL43, PRRX1, TEF, SNRPA, DMC1, LDLRAP1, RRP9, ZNF232, PBLD, RDM1, ZNF749, ATXN1, WDFY1, EPB41, SLC35B4, PSMG1, ZNF558, ABHD3, PRMT5, MYL12A,
RUNDC1, ITPRIPL1, MT1H, GHR, SLC39A5, TZMP1, RAB11FIP1, SYT3, GREP1, HEXIM2, QTGAL, PEBP1, RPL18A, HASPIN, VPS25, ZNF385C, NTAN1, FRS3, XRCC5, SUN1, LETM1, PKDCC, YARS1, TTLL4, PCDHGB1,
PGBD5, CFAP298, MED13, PPIE, PIANP, AKIRIN2, ZNF862, SLC49A4, ZEB1, SFT2D1, DPH6, SPATA13, EML4, SLC4A2, FXR2, MIIP, RPL39, SLC12A4, UNC5D, KLHDC3, RDX, LPL, TM7SF2, EXOSC10, NAT10,
DCLRE1B, BNC1, NIN, H2BC26, TMEM132C, ALG10B, LLGL1, PRR5, GNS, CCDC171, SNX30, TAF1B, NOL12, EIF5A, C20orf204, YY1AP1, GRSF1, SSB, PFKP, STXBP5L, PPP1R1C, GRIA2, SNRPA1, SYT5, TPT1,
UBE2D4, ZZEF1, DNAJA1, HEY1, GADD45B, BPTF, EIF3J, DLG1, EIF4ENIF1, TMEM147, MALSU1, H4C1, UROD, TREX1, GLYCTK, ZNF584, FGF12, RNF121, MMEL1, FAM162A, ARMH1, ANGPTL7, CADM4, CLINT1, NFATC3,
CCDC178, TTC7B, DYRK1B, RAP1B, C8orf44, SLC12A3, IFTAP, FAM217A, SOX14, SEMA3D, CTSV, STK16, ZNF335, ZMYM3, ANKRD46, LRPAP1, FANCB, LPIN1, GALNT6, SDHAF3, CDK5RAP1, RELA, NOP9, HMCN1, NPAS3,
FGD4, GATD1, CPTP, RARG, ERMN, APH1A, MCL1, GDPD5, MERTK, UQCRC1, TMEM266, FAM149B1, DAB2IP, ACTN3, ASAP3, SIL1, TMEM161B, IFI6, H2AC6, CRYGN, ZNF185, KLHDC9, MAT1A, UPRT, ZC3H3,
SH3BGR, EXOC1, MEX3A, HHAT, SPINT2, SCUBE2, THAP4, RPS26, ZC3H8, KIRREL3, BCAS1, ARFGAP3, NTN1, LRRC4, IKZF4, HDHD5, FLT3LG, RABL2B, SEC31B, KCTD7, SCMH1, SLC19A1, NRIP3, CTDNEP1, PRIM1,
GNA11, POU2F2, PEDS1-UBE2V1, FUBP1, KIF13B, TP53, NDUFA11, PEX13, PSMD14, AUTS2, NCAPD2, CCDC169, HMGCL, RBM27, ITPKB, DDX4, ARRB2, PAK6, XKRX, NUCB2, RBM19, MCIDAS, SCNN1A, TUBB2B, SPNS2,
SFXN5, VMA21, ZFHX4, TFB1M, AHSA2P, MED24, PSMC3IP, OSGIN1, FLAD1, RYR1, CA2, MPZL1, SPATA17, ARAP3, DENND2A, TEC, FAM135A, MYOM3, ANKRD34B, EML2, SHPRH, ITGA9, EIF4G3, FANCI, TTPA,
RALB, CASP6, ZNF696, FSIP1, BNIP2, SELE, ZXDC, SMAD1, AK7, EBNA1BP2, FAM47E, KCNQ4, CUL5, ZNF773, SNX17, ENG, SUSD5, NT5C2, CPSF7, CCNY, CRIPAK, CFDP1, SENP2, TIPE3, ATG16L1,
NLK, FSTL5, ATP6V1C1, JADE2, ARHGEF37, METTL2B, MIEN1, KLHDC10, HS6ST3, PDK2, XK, CYFIP2, AZIN1, TRMT5, ACTG1, SART3, OXR1, MTA2, SPRTN, CCDC33, COPB2, ASPH, KIF20B, GCFC2, PPM1E,
HSPB9, BYSL, KCNJ8, PHTF2, IL7, ALG11, DDX25, CDK12, C22orf39, ARSK, ABHD2, HECTD2, OSMR, ZSCAN25, RPS6KA5, HSPB2-C11orf52, AP1AR, GOSR1, CEP135, GRN, CLPTM1, FBXO5, TBC1D23, TGFBRAP1, CD2BP2,
CCDC146, API5, ADIRF, LINC03041, CPD, RESP18, GUSB, POLB, NACA2, MRPL37, TGFBR1, KRABD4, SLC9A6, NCOA1, KATNAL1, SLC25A18, JADE1, ATP6V0A4, HOXB9, LAMA2, SLC15A4, NDUFAF5, IFT56, TBX1, RERG,
DISP1, FCHSD1, ANTXRL, SELENOP, MKRN3, GATA3, SFPQ, ANGPTL4, KCNJ5-AS1, PTGES2, ANGPTL2, BICD2, DLX1, BAP18, PPP2R3C, ATF1, RNF130, NRN1L, PCNX4, DISC1, TMEM269, MARCHF7, WDR47, CRISPLD2, LSM14B,
TIMM21, NUTM1, ABCG4, CCDC63, IL10RB, ACAA2, SNAP47, SPRY2, IMMT, ST8SIA6, SLC39A11, NCSTN, PREX2, IPO4, IGHMBP2, XRCC3, ALOX5, USP22, ADAM30, MTF2, ARHGEF17, SLC25A27, WLS, TMEM94, MRTFB,
ZNF800, GRK3, DRAXIN, POLR1A, ANKRD1, UBE2G1, UBE2V2, SLC27A6, IRF3, ZNF473, NOVA1, RNF44, ATG9B, MKKS, BBOX1, MTMR11, UNC5A, ZNF394, ATXN1L, ZNF689, AGA, LHCGR, NHS, RB1, TMEM39B,
CHIC1, FCHO1, RPS28, OLFML3, CEBPE, MSI1, PSMC5, TRAF3IP2, GNAO1, DCP1B, ZDHHC8, GRIK1, ATMIN, RGS17, SLC12A2, DEFB124, SIPA1L1, CEP120, PTPDC1, ZNG1A, GRIP2, SUSD4, AKAP13, HYAL2, ATG3,
METTL3, SYS1-DBNDD2, IL6, BRI3, CDK10, MYOCOS, ZNF404, RSRP1, BUD31, P4HA1, JAZF1, RNF113A, CCDC12, PKMYT1, SLITRK4, LTV1, GET1, PRPSAP1, TCTN1, PPFIA3, F5, STOML2, SIM2, OS9, DPPA2,
ZCCHC8, ZNF224, SIRPA, GPRIN2, SMIM20, RTF1, LRRCC1, HIP1R, ZNF525, CSRP2, SIRAL1, FGGY, ARHGEF4, KCNJ15, RAVER2, CDKN1C, TEX38, H2AX, LPCAT2, INTS7, NGRN, B2M, DHRS9, SYNE2, OSBPL6,
IGDCC4, YWHAH, CRYBG1, RMDN2, YIF1A, KRT7, CAMLG, SLC1A7, BRI3BP, ATP10D, FEV, ITGB8, MMP24OS, PPP1R3G, GRIPAP1, ZDHHC23, PSMF1, BBS7, SLC16A5, RNF5, CNIH2, ZNF182, RUFY2, STXBP5, AP1M1,
WNT6, RAP2B, FASTKD5, SGMS2, EGFLAM, CNPY2, INTS5, FBLN5, DRC11L, SLC23A1, TMEM256, POLD4, GPRIN3, TMEM41A, REM2, NUDT16, TACR1, LEF1, REEP1, TMEM97, COL9A2, TAS1R1, LAMC2, ITFG1, RNF19B,
NFATC1, ADGRE5, SMIM1, KIAA0930, PHACTR4, NR2C2AP, PPP1R42, SPEF1, ARHGEF1, VCF1, AP2M1, SP140L, GAL3ST4, TFR2, HK1, UQCC6, FARS2, CNIH1, RIOK2, QDPR, CDC42EP4, SLC13A3, PARP16, ATP5PF, LOC730098,
DOCK2, EXOSC3, CTNND1, AURKAIP1, TEKT3, YIF1B, GABARAPL2, ARL14EP, CHST10, OPN3, ARF6, ERMARD, WDR17, CAPN3, PPM1J, F7, ZNF717, ATP6V1B1, TMEM171, TTC23L, KPNA1, TBR1, JRK, TMEM131, NUDT5,
CCSER1, GAA, FAM237B, C1QL1, IDE, CD320, CLEC2D, C19orf38, PCMTD2, SLC15A3, RLF, F13A1, U2AF2, TMOD3, AK5, POLD2, PMVK, NPTX2, RASGRP1, DPY30, PFDN4, SEMA3C, POP5, HNRNPLL, TNS3,
STAG3, CAPN12, ADAMTS1, MAST4, KDM5A, EBAG9, FAM133A, DDX55, LUZP1, BRCA2, TMEM245, RPL28, USP16, FCGR2A, CEP250, MYOCD, MAP3K20, POC1B, ACVR2B, BCLAF1, EFL1, MT1E, SMARCA2, CNOT12, XRCC4,
CORO1C, ANGPTL5, SGK3, EPC1, ANAPC1, USB1, FAXDC2, DTWD1, CLCF1, IER2, TMEM200C, MYO1B, ACP7, XIAP, BAMBI, SPATC1, ITLN1, MED20, ELK1, PSENEN, SLC17A3, PEDS1, ARSA, PBDC1, PHF12,
TRAV10, RPL13, CDCA7L, NFE2, LTBP1, DBI, ARL8A, ZIC2, DUSP9, STARD13, ORMDL1, CRKL, TMEM243, MAPKAP1, RLN3, PPP1R13L, NUTF2, RPL13A, SCAP, NRIP1, DTX4, KLHL15, PTPRF, GSTA2, RASGRP2,
SP4, RPS6KB2, DALRD3, C5AR2, LUZP2, ETFRF1, SEC22B, SYTL1, LMF1, DENND2D, SRXN1, TMED2, IDS, SLC25A32, CFAP20, RCE1, GPX1, ZNF740, PTMS, PUDP, SMARCAD1, BEGAIN, LAPTM4B, MFGE8, TIMM10,
RPS10, ZFP14, PIP5KL1, RNF10, CDC42EP3, SLC35D3, FAXC, MRO, TESK1, UBE2D2, RHOB, HP1BP3, ZNF497, DDX60, SLC1A3, AMMECR1L, S100PBP, EPS15, NVL, MAP2K2, RAB7A, SNRPD2, RPTOR, KRTAP19-3, USP14,
MDH1, ZNF619, METTL24, COMMD8, MMD, GLRX5, WNT8A, CFAP107, SLC38A10, CKS2, NR5A1, GRB14, NLGN3, ADSS1, MTMR10, FLVCR2, KCTD16, RELT, MRPL20, UBE2E3, PNO1, HSD17B6, ZNF442, HNRNPA2B1, YWHAE,
ACO1, OBSCN-AS1, STK33, SOHLH2, EIF4A2, HYAL3, RNASEH2B, GLRX, TFRC, GPHRA, ANKRD36B, SYNJ2BP-COX16, PPME1, SNX25, ANKMY1, CCDC192, CS, SAMTOR, ARAP1, PTGR1, HOXC8, RARS1, RAB20, RFPL3S, ZFP57,
STMN1, SF3A1, PPEF1, RPAP3, SRSF9, BAG2, MTPAP, AP4S1, SDCBP2, SAGE1, C17orf58, TRIM37, TMX4, DDX46, AIRIM, RRAD, JPT1, APOL2, ACTN4, MTSS1, PLPP3, NDC80, KRT36, ZNF266, COG1,
POLR3G, CLHC1, RPL11, KCNC1, CCDC62, ZNF358, RAD21L1, TTC32, ADGRV1, ECPAS, RARB, SLC3A2, POM121C, SCAF1, VIL1, ARPC5, EDC3, TTC24, AKR1A1, SRP9, SLC38A1, NR4A1, LGALSL, DLG2, HUS1,
RSRC1, POMT1, SLC43A3, URB1, P2RY6, NHEJ1, C2CD3, STXBP2, CRY1, ILK, TRMT112, CTU2, H2BC15, NOG, GNA12, HMGN5, MAPK8IP3, RIPK2, SRC, CDK5RAP3, NUP160, IGFBP2, SMURF1, IL15RA, ASIC3,
NSL1, FLYWCH1, STRADB, EML1, HSDL1, CD3G, AEBP2, KLRK1, AHNAK, CHAC2, PSG4, PLPP1, SAXO4, POLR3C, DUSP13B, DNPH1, MRPL52, CDV3, RSAD2, MRPL1, NFATC4, PTRHD1, TNFAIP8, RNASE8, EXOC3L1,
ASTN2, ZDHHC6, S1PR5, CISH, GNG12, IRF8, HOXC9, WBP4, ESR1, ZNF267, CABLES2, MYH11, LGR4, TNFRSF10D, GRM7, SIPA1L3, ZNF263, FXYD7, GALNTL5, COL8A1, C1S, APOBEC2, ENO3, USP10, DNAI7,
ROPN1L, SUPT20H, NNMT, MRE11, VARS2, CFAP99, ADCY4, SCTR, TP53BP2, HLA-DPA1, VNN3P, B3GNT5, PLEKHM2, CRIP1, FOXF1, ERCC3, CELF1, PDE1C, ATF2, PLCZ1, NDUFA12, KLHL20, NSUN4, TPD52, ALDH1L1,
CLDN23, INVS, ANKRD36C, C18orf32, SLC2A14, PRKCZ, MRI1, MYLK2, RAB10, PPP1R12A, SLC39A4, RNF38, TSNAX-DISC1, WASHC3, MED1, OSR1, LGALS14, CASR, LYSET, ZNF217, DIO3, ATG4C, MVB12A, TMEM263, THPO,
GORAB, AHRR, RPE, LINS1, PABPC1, SESN1, SH3BGRL2, DBNL, LIX1L, TMEM247, MGRN1, YTHDF2, RNF215, MSRB3, SDC1, INHBA, SNX11, MKRN2OS, SLX4IP, IDH1, CD2AP, PCNX1, CACNA2D1, PBXIP1, CRPPA,
ZNF416, PROZ, GALNT1, SLC25A6, NEDD4, GALNT10, CAMKV, MRTFA, SMIM12, GTF3C2, NOP58, SHMT1, MEGF11, ARF1, IGFN1, CAPN14, EFNA4, SLC27A5, ZHX1, SLC30A9, RIPK1, CITED2, MED11, AKNA, CCDC22,
CDK13, SIVA1, SLC30A5, HIC1, SLC38A8, COG3, OLA1, SLC38A9, NODAL, EHMT1, ARGLU1, SMAD7, RAB1A, PIK3C2A, EXOC3L2, FIBP, FANCM, SLC6A17, RASSF2, DHRS12, ZNF140, RPP14, RBM43, TRUB1, WSCD2,
EMC2, SPATA6L, BPIFB1, MGAT5B, CAMSAP2, JOSD1, CLTA, FAT1, CREB3, TTYH3, TMOD2, ATP5MG, KATNA1, CNKSR2, NR5A2, CDC23, CLCN6, TG, RPA1, GTF2B, HMGCS2, MFSD6, EID2, ANKRD33B, ZDHHC24,
MTHFD2L, CDAN1, CCDC125, MRPL41, RASL10B, ALK, KLRC3, LARP1, ZNF630, C2orf15, ISOC1, TBCC, SYDE2, ZNF684, PPP2R1B, C5AR1, BORCS5, TARS2, PTGES, MAP3K4, PRKCH, CEP192, CALN1, FAM76A, ART5,
RNH1, XAB2, RNF216, CERKL, ANKRD26, NMNAT3, PAK5, COX20, HMX3, U2SURP, COL6A1, VPS18, LGALS3BP, AFF4, WBP1L, CPLX2, TBXT, TTC39B, FAF1, C4orf46, DOCK1, SH2D5, TP53I3, GDI1, RNASEH2A,
CFAP65, RAD51C, LRTM2, FOXRED2, RBPMS2, ARHGAP17, MRPS28, NRXN2, DHRS13, PPM1L, RBP1, EIF2D, APOBEC3C, IFIT1, DGKE, HSD17B3, PEX2, HUWE1, HFM1, TGM5, WEE1, ANKRD17, CCDC74B, TLN1, RETREG3,
ID1, FKBPL, CCT6B, KRT78, HACD2, HDAC3, ACE, PLEKHG1, CXCL1, SIAH1, MYOZ3, FAM168B, NSMCE3, STARD8, EFR3A, SDR16C5, C6orf62, ARNT, IFIH1, TRIM15, DNTTIP2, PDIA2, HMGN4, SYTL2, SNX32,
SMAP2, RBM33, NUDT8, MYBPC2, PHGDH, COPS7A, PPP1R18, PCDHGA8, IGLV11-55, PGAP4, LMTK3, GPC1, STK39, BCL2, ADGRG2, CTDSPL, LRR1, DCC, GLYATL1, CFAP58, BTC, GATM, GGA2, RGS14, PEX6,
TTC34, NRN1, PDZD11, COX6A1, MKNK2, C21orf91, ZNF213, ADAM23, ANKRD44, JUND, DHX9, RALGPS2, LAYN, CAPG, MB, STXBP4, DHX38, CLPX, GMPS, NBPF1, B3GLCT, FAM3A, BRD9, SDHAF2, LSM14A,
ZNF527, ARHGAP4, BAZ2A, TINCR, C16orf89, SAP30L, RPL15, CEP128, GTF2I, LHFPL2, DDX47, TDRD12, MPP3, PPP1R13B, ESCO1, ZFAND1, GGACT, RNF213, ATP8B1, RFTN1, RPP40, HUNK, ULBP3, REL, NBPF12,
IL12A, ROCK2, SACK1G, EARS2, CDKN2A, CD99L2, NPC2, TMPRSS5, GGNBP2, GPRC5C, RPH3A, YKT6, HLA-DPB1, RRN3, PPA2, TFAM, MAGIX, STC2, BMP1, TRNP1, PABPC5, MSN, CAMK4, ZC3H18, TNNI3K,
AIFM2, ZNF860, TRAPPC2B, HSPA4L, STX12, C8orf76, MRAS, ZNF775, CAPZA2, VAV3, RFXAP, UBR2, CERS2, NXPH4, TUBB2A, JKAMP, ATP11C, NDUFS6, ARHGAP27, BRINP1, ZNF692, PMPCB, CENPI, TEDC1, TSSK6,
PCBP2, TSEN54, GNAI3, STYX, CTSB, NELL2, CFL2, SELENOF, ST3GAL6, CLCN4, KCNG1, PEX11G, ATP8A1, ABL1, LRP2, ZNF395, DEAF1, TIGAR, BMP3, MRPL22, MASTL, GPAT4, LZTS2, SHISA3, DAND5,
NHP2, NCAPD3, TRBV3-1, LHX1, MRPL24, TMEM50A, EPS8L2, ADAMTS14, SLC24A3, KCTD19, CDK20, KCNT1, DNAJB1, SAMM50, BACH2, FBXO16, BRD3OS, SWT1, TRAJ3, TAP2, ZNF783, SELENBP1, SPOCK2, CTSF, EREG,
SPIN1, FLNA, ASIC4, MYO6, PHPT1, PLCXD1, XTBD1, EBP, MTHFSD, NUDT14, PCDH15, METTL9, ZFP36L1, ATXN7, SAP130, RAB32, GPR26, FAM219A, TSPAN33, ERO1B, COL27A1, MCM3AP, BCAR3, MRPL38, ZNF592,
BICRAL, MTRR, PAPLN, C2CD4A, CDCA5, ZFAT, KIF25, PRIMA1, IGLV2-8, NRF1, ATP13A3, CCDC6, MTX1, IFT43, MATN2, BDKRB2, KAT7, ABCD3, SLC66A1, CSTPP1, ALDH3B1, C3orf38, HHIP, TRAJ57, TGIF1,
SCIN, MSRA, ZFYVE26, DCAF1, PDK3, KANSL1L, ERMP1, PDE9A, PCCA, TFIP11, CD81, SYF2, NAALAD2, MYH10, ANO6, NR2F6, PATL2, GMDS, SPG11, VPS54, USP24, TXNL4B, MRPS2, FGF8, MBOAT1,
UPP1, ZBTB7A, MX2, MED14, ACY3, GSN, CDH20, ZNF790, EDRF1, EWSR1, TATDN3, ZNF585B, TMCC1, WDR7, TFDP2, YLPM1, CHCHD7, RAD1, COL4A3, BAALC, STT3A, EXOC3, NCAM1, TMEM140, KIAA0319,
DOK4, ELAVL3, HMGA2, DLGAP4, E4F1, ALKBH7, TEDC2, PPIL2, BRF2, NAA25, TIGD4, BPNT2, OSR2, INSM2, GPM6B, UBAP2, MSMP, PYCR1, TMTC4, FOLH1, EDN1, RIOK3, SSR1, CYP1B1, CBX1,
SLC25A24, EPHB4, DLX6, SEC23IP, CENATAC, ATP23, ST3GAL2, ZNF501, IGLV1-47, RBM48, PARP4, COPS3, LRRC8D, BCL3, CSK, ZNF785, KIF1C, SLAIN1, IGKV6D-41, TRPV6, SLC13A4, KRT75, TEX10, ARL16, SLC39A14,
MRTO4, STUM, MOSMO, RAC2, PEX3, CREB1, PRR16, GLUD1, POLR2C, URI1, TTC21A, GPR35, ZBED5, SLC47A2, COPZ1, NAPG, SBDS, ZMYND8, DPY19L1, NEMP2, CSF3R, ZNF616, ABCA8, SCN4B, RASSF5,
DDB1, GPR39, ZNF248, ENDOV, DSCC1, METAP2, SAXO2, STRADA, PRC1, ZBTB14, FAM81A, TEX53, IGLV9-49, FBXO25, SCPEP1, ONECUT1, FCRL6, EPHB1, ZMIZ1, ZNF865, GTF3C5, ZNF776, PAPSS1, MRPS5, PADI4,
NARF, EPHX4, ECE2, ANO10, YWHAG, SERPINB8, ETS2, TAP1, ARHGEF16, RNASEH2C, SMDT1, LCORL, TXNDC11, EYA4, ZNF732, RNASEH1, TANGO2, HARS2, LRRC7, UQCRH, TOX4, PTPRJ, RAB7B, CILP2, AHR,
NCOA7, RBKS, ATXN2L, GGT1, MTAP, ABCC1, ARMC10, CYB5R5, CHMP5, SZRD1, WNT7A, NARS2, RPS6KA3, ZNF41, SNRPB2, XPO5, C20orf141, HPRT1, SDHB, RNF225, CORO7, SCN5A, NKAIN3, ZNF853, GMPR2,
TBCK, MTARC1, C16orf46, STMN3, RCHY1, FEZF1, ANXA6, TERF1, HSPA6, SLC38A11, PDGFRB, PCOLCE2, ITPRIPL2, CEBPZ, AFG2B, FAM20B, NR3C1, CLIP2, RPIA, PPIF, MPHOSPH8, AFG3L2, SLC8A3, EMP2, OSBPL11,
SFXN3, ANKRD28, MUC1, NDUFS1, ARMC9, NRP2, NEDD4L, PHF5A, TMEM51, STRIP1, RERE, SAXO1, MAP3K12, COL14A1, KLHL13, PSME2, BAG3, DYRK1A, CNTROB, CAPNS1, PARVB, GPX4, ZFP91, PEX14, NQO2,
NEFL, CCL3, MBTPS2, ABHD11, REEP6, ME3, GDA, ZNF844, NIPAL1, ERCC8, SEMA5B, CHRNB4, MRPS24, DNAJB6, TMEM132D, RPL22L1, SCN8A, STMND1, BCR, PNKP, SEPTIN3, AIG1, KLHDC8B, SV2C, MATCAP2,
TSHZ2, REEP3, HDAC6, NANP, EIF4G2, TRIOBP, AP2S1, DIMT1, ITGA2B, SUGCT, PIGX, SLC30A4, BTK, DHRS1, FAT4, SLC31A1, C6orf136, LOC100505841, CDCA7, SMIM8, RNF40, METTL14, HAUS8, S100A1, TCEAL9,
NICOL1, CITED1, C1R, CEP63, COX5B, CCDC39, INIP, CFLAR, LGALS2, NABP2, NOL4L, TASP1, STOX1, SERPINA1, ZMYM4, PAM16, GOT2, ZNF575, PIGB, CARD19, HSD17B11, RGMA, VDAC2, NAE1, EFCC1,
PLPPR5, LRRK2, RHOU, PACS1, ITPA, BEND6, MAP3K6, ALKBH4, ZNF169, SPDL1, ST8SIA5, ADCY6, CCDC88A, TEX14, ZC3H10, MEF2B, SLC12A6, RASL11A, RNASEK-C17orf49, MAX, PLSCR4, SLC6A6, BCAT1, GRM1, CAMK2G,
CNPY1, TSC22D4, MTHFD1L, ONECUT3, GAS2, ZNF582, WDR55, TIMM44, POU3F2, ADNP2, IL4I1, RLIM, MYL4, CDC34, RBL2, NAF1, C1QTNF9B, FAM43B, ZNF688, HMGCS1, PLEKHG4B, SMURF2, DPH3, DENND2C, CXCR2,
PROM1, ZNF205, EIF2B1, RPN2, ZNF8, TKFC, NUDT10, DUSP1, GID4, PXMP2, SPIRE2, BCAS3, EXOC1L, ACD, FNDC3A, HABP4, ITGA3, RAB13, MIEF1, ELOC, CCNQ, NEURL1, P2RY8, CABLES1, GMPPA,
SESN2, MAPK9, NELFCD, ADSL, TRNT1, PROSER1, BTG1, ZNF608, COX4I1, DYNLT2B, KCNN3, GFOD1, ZBTB37, ITLN2, SARS2, KMT2D, CSRNP3, UBE2E2, DEPDC4, HOXB5, TRIM24, SPTBN1, APLF, IFT25, SERHL2,
MAP3K2, USP9X, ADISSP, PKD1L2, NEURL2, ARPC5L, SORBS1, SS18L1, DCTN4, GTF2F1, CUL4B, KIFC1, GALNT9, THYN1, DBP, POLR2D, PDCD4, BAG6, SPIRE1, SH3BP5, ZNF268, ANKZF1, UQCC5, CLUL1, C5orf47,
SIDT2, CRAT, EFEMP1, PIK3CA, ABCB7, PHYHIP, ATP5F1B, DCTN3, DOT1L, CCDC18, OAS3, NPBWR2, SSR4, DUSP23, WDR1, RBMS1, ZFAND6, LGR5, EMC7, ZBTB47, C12orf76, COL9A1, TENM3, DOCK9, C1RL,
ZNF148, STRIP2, ZNF628, BTBD19, DESI2, SPTBN5, MOXD1, CPNE2, BCAP29, ADAMTS2, KIAA0232, ZNF549, RFK, ITPRID1, MED26, BLOC1S2, SEPTIN11, TMEM74, DENND2B, ERICH5, SOCS6, PMPCA, FAHD1, TSPAN8, CLDN5,
PIPOX, DOLPP1, SP3, GAPDH, NUMB, EZH2, SHTN1, MCOLN2, ELOVL1, NT5C1B, TRIM11, DMTN, CHD8, IRAK1, TRBV14, MICU2, AKAP7, KLHL18, MAMSTR, ANKLE2, STK32B, WFDC5, IL7R, CCN2, TFAP4,
FNDC3B, ZNF284, ETV3, STARD5, NDST1, COL11A1, SIAH2, TRAPPC3, KCNC2, PRR14L, ABCA3, CFAP90, OPN1SW, ELMOD1, RC3H1, GPR156, PDSS1, YWHAQ, IRF1, CUTC, VRK3, NUDT22, NKIRAS2, C9, DNAJB14,
IQCH, MDP1, RPL5, TRIM56, FAHD2A, SYNGR2, POLR3D, ZFP91-CNTF, RPEL1, C6orf118, AQP11, BRD8, SPART, CFAP54, PSMC3, ZSCAN26, EPB41L4B, HTR3A, PTGER4, UEVLD, RASSF3, PIWIL4, ABCD2, MARCKS, ZNF570,
NDC1, ZNF207, ANXA8L1, CDH22, WHR1, UGT8, BCL10, MGAT5, STARD9, GRAMD2A, CNTN5, SSC5D, UBE2O, RTL8C, DENND1B, HMOX1, CACNA1H, LCN15, GH1, LAMP5, IER3IP1, DBF4B, COX16, ITGB5, SLC22A8,
NOSIP, CRISPLD1, ARL6, ANKRD7, POFUT2, IGF2BP1, TMEM126A, SLC2A4, ROM1, SLC35F3, ACACA, IQSEC2, ZBED11, ETNK1, LRRC49, TCF7L2, EDC4, NDNF, TMT1B, H6PD, UBE2L6, HOPX, CHD7, AKR1D1, APEX1,
LBR, ALPI, PHF3, PPP6R2, SPRYD3, SLC41A2, WNT16, ELAVL2, HNRNPH2, SAMD11, CAMP, RAPGEF1, KIAA1671, PIAS4, PDE5A, NES, EIF2B3, KANSL1, STOML3, TMEM187, ACSBG1, SPMIP8, GOLIM4, MOB2, GNAT2
